Organism: Rattus norvegicus
Source: Gene Ontology annotations
Aspect: biological process
Evidence codes: IBA biological aspect of ancestor; ISO sequence orthology; NAS non-traceable author statement

Genes annotated directly (2):
- Espn (espin): involved in, IBA; ISO
- Myo1a (myosin IA): involved in, NAS PMID:7779104

GO term: microvillar actin bundle assembly
Assembly of the parallel bundle of actin filaments at the core of a microvillus.
Identifier: GO:0030034
Parent terms: is a parallel actin filament bundle assembly; part of microvillus assembly
